exonucleolytic trimming to generate mature 3'-end of 5.8S rRNA from tricistronic rRNA transcript (SSU-rRNA, 5.8S rRNA, LSU-rRNA)
Bos taurus, Gene Ontology annotations

Exonucleolytic digestion of a pre-rRNA molecule to generate the mature 3'-end of a 5.8S rRNA molecule derived from an originally tricistronic pre-rRNA transcript that contained the Small Subunit (SSU) rRNA, the 5.8S rRNA, and the Large Subunit (LSU) rRNA in that order from 5' to 3' along the primary transcript.

Identifier: GO:0000467
Parent terms: is a rRNA 3'-end processing; part of maturation of 5.8S rRNA from tricistronic rRNA transcript (SSU-rRNA, 5.8S rRNA, LSU-rRNA)
Aspect: biological process
Evidence codes: IBA biological aspect of ancestor; IEA electronic annotation

Genes annotated directly (1):
- EXOSC10 (exosome component 10): involved in, IEA

Genes annotated directly: involved in, IBA (6):
- ERI2 (ERI1 exoribonuclease family member 2)
- ERI3 (ERI1 exoribonuclease family member 3)
- EXOSC2 (exosome component 2)
- EXOSC3 (exosome component 3)
- EXOSC8 (exosome component 8)
- EXOSC9 (exosome component 9)
